Organism: Rattus norvegicus
Source: Reactome, Enrichment Map gene sets
Note: members projected from human orthologs

Genes (18):
Mttp, P4hb, Bmp1, Apoc3, Prkaca, Apob, Sar1b, Zdhhc8, Apoc4, Apoc1, Apoc2, Abca1, Prkacb, Apoa4, Apoe, A2m, Apoa1, Apoa2

Pathway: Plasma lipoprotein assembly
Identifier: 10184775
